Disease: Wiskott-Aldrich syndrome
Species: Homo sapiens
Database: Orphanet rare diseases and associated genes
Description: A primary immunodeficiency disease characterized by microthrombocytopenia, eczema, infections and an increased risk for autoimmune manifestations and malignancies.
Identifier: ORPHA:906
Parent terms: is a Rare immune disease with inflammatory bowel disease; is a Genetic immune deficiency with skin involvement; is a Polymalformative genetic syndrome with increased risk of developing cancer; is a Dense granule disease; is a Syndrome with combined immunodeficiency; is a Immune deficiency with skin involvement; is a Rare disorder potentially indicated for hematopoietic stem cell transplant

Associated genes (1):
- WAS (WASP actin nucleation promoting factor): disease-causing germline mutation(s)
